Organism: Bos taurus
Source: Gene Ontology annotations
Aspect: biological process
Evidence codes: IEA electronic annotation; ISS sequence or structural similarity

Genes annotated directly (4):
- KCNN4 (potassium calcium-activated channel subfamily N member 4): involved in, IEA
- MAPKAPK3 (MAPK activated protein kinase 3): involved in, ISS; IEA
- DOCK2 (dedicator of cytokinesis 2): involved in, IEA
- PYCARD (PYD and CARD domain containing): involved in, IEA; ISS

GO term: macropinocytosis
An endocytosis process that results in the uptake of liquid material by cells from their external environment by the 'ruffling' of the cell membrane to form heterogeneously sized intracellular vesicles called macropinosomes, which can be up to 5 micrometers in size.
Identifier: GO:0044351
Parent terms: is a pinocytosis
